# clonorchiasis

Organism: Xenopus tropicalis
Source: Alliance of Genome Resources disease annotations
Evidence codes: IEA electronic annotation

A parasitic helminthiasis infectious disease that involves parasitic infection of the bile ducts of the liver by Clonorchis sinensis. The symptoms include abdominal pain, nausea, diarrhea, and eosinophilia. In long-standing infections, cholangitis, cholelithiasis, pancreatitis, and cholangiocarcinoma can develop.

Associated genes (2):
- fas (Fas cell surface death receptor): marker via orthology, IEA based on FAS (Hsa), Fas (Rno)
- faslg (Fas ligand): marker via orthology, IEA based on FASLG (Hsa), Faslg (Rno)

Identifier: DOID:13767
Synonyms: oriental liver fluke disease
Parent terms: is a liver disease; is a parasitic helminthiasis infectious disease
